# RNA sequestering activity

Organism: Homo sapiens
Source: Gene Ontology annotations
Aspect: molecular function
Evidence codes: IDA direct assay; ISS sequence or structural similarity

Binding to a specific RNA molecule to prevent it from interacting with other partners or to inhibit its localization to the area of the cell or complex where it is active.

Genes annotated directly (4):
- ADARB2 (adenosine deaminase RNA specific B2 (inactive)): enables, IDA PMID:28167531; IDA (has input GRIA2) PMID:28167531
- IFIT1 (interferon induced protein with tetratricopeptide repeats 1): enables, IDA PMID:21642987; IDA PMID:27240734; IDA (part of negative regulation of viral translation) PMID:28251928
- STAT3 (signal transducer and activator of transcription 3): enables, IDA (part of negative regulation of primary miRNA processing; has input RNAcentral:URS000034B6F5_9606) PMID:31507089
- ZAR1 (zygote arrest 1): enables, ISS; ISS (part of oocyte maturation; part of negative regulation of translation; part of mRNA stabilization; occurs in primary oocyte; occurs in ribonucleoprotein granule) PMID:36264786

Shown not to apply (1):
- IFIT1B (interferon induced protein with tetratricopeptide repeats 1B): enables, IDA PMID:27240734

Identifier: GO:0140610
Parent terms: is a molecular sequestering activity
